Disease: Vitamin B Deficiency
Species: Homo sapiens
Database: Rat Genome Database disease ontology annotations
Description: A condition due to deficiency in any member of the VITAMIN B COMPLEX. These B vitamins are water-soluble and must be obtained from the diet because they are easily lost in the urine. Unlike the lipid-soluble vitamins, they cannot be stored in the body fat.
Identifier: DOID:9002785
Synonyms: Vitamin B Deficiencies
Parent terms: is a Avitaminosis
Child terms with annotated genes: vitamin B12 deficiency (22); thiamine deficiency disease (7); folic acid deficiency anemia (3); riboflavin deficiency (1); pyridoxine deficiency anemia (1); choline deficiency disease (3); pellagra (1); hyperhomocysteinemia (57)
Evidence codes: ISO sequence orthology

Genes annotated directly (4):
- MTR (5-methyltetrahydrofolate-homocysteine methyltransferase): ISO PMID:15845641
- AGXT (alanine--glyoxylate aminotransferase): ISO PMID:12544342
- CBS (cystathionine beta-synthase): ISO PMID:15845641
- MTHFR (methylenetetrahydrofolate reductase): ISO PMID:15845641

Further genes annotated to more specific terms (83):
- ABCD4 (ATP binding cassette subfamily D member 4)
- AGT (angiotensinogen)
- AHCY (adenosylhomocysteinase)
- AIRE (autoimmune regulator)
- AMN (amnion associated transmembrane protein)
- APOE (apolipoprotein E)
- ATP1A1 (ATPase Na+/K+ transporting subunit alpha 1)
- ATP1A2 (ATPase Na+/K+ transporting subunit alpha 2)
- AVP (arginine vasopressin)
- BCHE (butyrylcholinesterase)
- CALR (calreticulin)
- CASP1 (caspase 1)
- CBLIF (cobalamin binding intrinsic factor)
- CCL2 (C-C motif chemokine ligand 2)
- CD40 (CD40 molecule)
- CD40LG (CD40 ligand)
- CFL1 (cofilin 1)
- CTH (cystathionine gamma-lyase)
- CUBN (cubilin)
- CXCL1 (C-X-C motif chemokine ligand 1)
- CXCL5 (C-X-C motif chemokine ligand 5)
- DES (desmin)
- DHFR (dihydrofolate reductase)
- DNMT1 (DNA methyltransferase 1)
- DNMT3L (DNA methyltransferase 3 like)
- DYRK1A (dual specificity tyrosine phosphorylation regulated kinase 1A)
- ECE1 (endothelin converting enzyme 1)
- EDNRA (endothelin receptor type A)
- F10 (coagulation factor X)
- F12 (coagulation factor XII)
- F2 (coagulation factor II, thrombin)
- F8 (coagulation factor VIII)
- FBN1 (fibrillin 1)
- FOS (Fos proto-oncogene, AP-1 transcription factor subunit)
- FUT2 (fucosyltransferase 2 (H blood group))
- G6PD (glucose-6-phosphate dehydrogenase)
- GFAP (glial fibrillary acidic protein)
- GNMT (glycine N-methyltransferase)
- GPX1 (glutathione peroxidase 1)
- GPX3 (glutathione peroxidase 3)
- GRIA1 (glutamate ionotropic receptor AMPA type subunit 1)
- GRIN2A (glutamate ionotropic receptor NMDA type subunit 2A)
- GRIN2B (glutamate ionotropic receptor NMDA type subunit 2B)
- HCFC1 (host cell factor C1)
- ICAM1 (intercellular adhesion molecule 1)
- IGF1 (insulin like growth factor 1)
- IL1B (interleukin 1 beta)
- KRTAP10-1 (keratin associated protein 10-1)
- LMBRD1 (LMBR1 domain containing 1)
- LOC126860871
- MBD2 (methyl-CpG binding domain protein 2)
- MMACHC (metabolism of cobalamin associated C)
- MMADHC (metabolism of cobalamin associated D)
- MMP9 (matrix metallopeptidase 9)
- MTRR (5-methyltetrahydrofolate-homocysteine methyltransferase reductase)
- MYBPC3 (myosin binding protein C3)
- NGF (nerve growth factor)
- NPHS1 (NPHS1 adhesion molecule, nephrin)
- NPPB (natriuretic peptide B)
- PER3 (period circadian regulator 3)
- PKHD1 (PKHD1 ciliary IPT domain containing fibrocystin/polyductin)
- POLG (DNA polymerase gamma, catalytic subunit)
- POMC (proopiomelanocortin)
- PON1 (paraoxonase 1)
- PRDX1 (peroxiredoxin 1)
- PTGS2 (prostaglandin-endoperoxide synthase 2)
- PYCARD (PYD and CARD domain containing)
- QPRT (quinolinate phosphoribosyltransferase)
- SERPINA1 (serpin family A member 1)
- SLC19A2 (solute carrier family 19 member 2)
- SLC46A1 (solute carrier family 46 member 1)
- SLC52A1 (solute carrier family 52 member 1)
- SNRNP200 (small nuclear ribonucleoprotein U5 subunit 200)
- SOD2 (superoxide dismutase 2)
- TBCE (tubulin folding cofactor E)
- TCN2 (transcobalamin 2)
- TENM4 (teneurin transmembrane protein 4)
- THAP11 (THAP domain containing 11)
- TIMP1 (TIMP metallopeptidase inhibitor 1)
- TKT (transketolase)
- TLN1 (talin 1)
- TNF (tumor necrosis factor)
- TSEN54 (tRNA splicing endonuclease subunit 54)
